Organism: Mus musculus
Source: UniBind robust binding sites
Method: ChIP-seq peaks with a well-placed motif match, within 1000 bases of a transcription start site; from most of the collection's experiments

Genes with a site, most supported first (13):
- Glra1 (glycine receptor, alpha 1 subunit)
- Scrt1 (scratch family zinc finger 1)
- Smok2a (sperm motility kinase 2A)
- Golga7b (golgin A7B)
- Barhl1 (BarH like homeobox 1)
- Xkr7 (XK related 7)
- Gm43851
- Iqsec3 (IQ motif and Sec7 domain 3)
- Gm20715
- Gm10060 (predicted gene 10060)
- Rtbdn (retbindin)
- Celsr3 (cadherin, EGF LAG seven-pass G-type receptor 3)
- L1cam (L1 cell adhesion molecule)

Transcription factor: Gli3 (GLI-Kruppel family member GLI3)
